Organism: Mus musculus
Source: Mouse Genome Informatics, Mammalian Phenotype annotations of single-gene genotypes

Genes whose perturbation gives this phenotype (10):
- Ap3b1 (adaptor-related protein complex 3, beta 1 subunit): Ap3b1<pe-rim2>/Ap3b1<pe-rim2> PMID:9434937; Ap3b1<pe>/Ap3b1<pe> PMID:6696991
- Bloc1s4 (biogenesis of lysosomal organelles complex-1, subunit 4, cappuccino): Bloc1s4<cno>/Bloc1s4<cno> PMID:11110696
- Bloc1s5 (biogenesis of lysosomal organelles complex-1, subunit 5, muted): Bloc1s5<mu>/Bloc1s5<mu> PMID:1912584
- Bloc1s6 (biogenesis of lysosomal organelles complex-1, subunit 6, pallidin): Bloc1s6<pa>/Bloc1s6<pa> PMID:6696991
- Hps1 (HPS1, biogenesis of lysosomal organelles complex 3 subunit 1): Hps1<ep>/Hps1<ep> PMID:6696991
- Hps3 (HPS3, biogenesis of lysosomal organelles complex 2 subunit 1): Hps3<coa>/Hps3<coa> PMID:3408670
- Hps5 (HPS5, biogenesis of lysosomal organelles complex 2 subunit 2): Hps5<ru2-mr>/Hps5<ru2-mr> PMID:6696991
- Lyst (lysosomal trafficking regulator): Lyst<bg-J>/Lyst<bg-J> PMID:6696991
- Mpig6b (megakaryocyte and platelet inhibitory receptor G6b): Mpig6b<tm1.1Arte>/Mpig6b<tm1.1Arte> PMID:23112346
- Rab27a (RAB27A, member RAS oncogene family): Rab27a<ash>/Rab27a<ash> PMID:12070017

Phenotype: decreased platelet ATP level
reduced concentration of the major energy source adenosine triphosphate produced by dense bodies located in platelets
Identifier: MP:0009448
Synonyms: decreased platelet adenosine triphosphate level; reduced platelet ATP level
Parent terms: is a abnormal platelet ATP level; is a decreased cellular ATP level
